Organism: Homo sapiens
Source: DIANA-TarBase v9 (part 2 of 2)

Targets supported by HITS-CLIP, continued:
TOMM40, TMEM11, NFIA, ZBTB18, DBNDD2, CWF19L2, SAMD8, MID2, OGFRL1, TAB3, UBL3, SH3GLB2, GALNT2, ITPK1, FLRT3, RORB, GFM1, HDLBP, CIZ1, GNA12, SPI1, KIAA1217, EDEM3, RPL12, RHOC,
CNST, CHD5, FKBP14, PLRG1, RABL2A, NUP214, ITPR2, CHMP3, YPEL2, EXOSC2, ATXN2, SPEF2, RAB3C, ALG6, SCAPER, DNAJC7, P3R3URF-PIK3R3, SLC25A3, POLA1, DHX16, TGFBR3L, KLHL22, FAM43A, ACTR1B, AAAS,
NPY, SERTM1, DOCK5, UGGT1, IKBKB, DNAJC3, GRIN1, MCM4, RTKN, NR3C1, CYP2R1, SMC5, FOXQ1, KBTBD3, XIAP, DIS3, DIRAS2, SOX11, AGK, ZMYM1, ZMYND19, OGA, IYD, FANCA, ATOH8,
DCAKD, SUCO, MMS22L, TBC1D1, MAP1A, ADGRL3, CTSL, PDAP1, ATP11C, FKBP4, ATP2A3, MSH2, PSMD9, H2BC5, KCNN2, MIA2, DOK1, YEATS2, SEMA6A, PCGF2, FMOD, ANO10, UTP11, RAPGEF1, MDFI,
NTNG2, SPIN1, INSR, FNDC9, HNRNPUL2-BSCL2, TMPO, PDGFRA, ORC4, MSRA, SNRPN, GOT1, LARS1, THTPA, DDX21, ZFHX3, SMYD3, MPHOSPH6, HEATR5A, ENPP1, LMBRD2, TNXB, SLC22A23, SMARCB1, AVL9, KIDINS220,
PCBD1, FBXO2, DCTN5, PRXL2A, SRSF6, PHIP, DCUN1D1, APPL2, ENSG00000266086, INHBA, MTHFR, ZFHX2, FAM114A1, NXF1, OLFML2A, CEP68, CHST10, MYO19, SNRPD3, LTN1, ARL5A, CPT2, FASTKD1, SETBP1, BTBD10,
TMEM50A, EPRS1, RAB7A, HS3ST4, UNC5D, GRIA4, RLIG1, MTOR, GLIS3, VEGFC, PPP1R9A, THAP2, MACIR, SOX2, GLIS2, TBC1D22B, ST3GAL5, HMOX2, MKI67, FAAP100, HNRNPUL2, ENDOD1, TTC7B, RNF220, ODF2L,
POU2F1, RNF146, RAB3IP, THNSL1, KCNA1, SH3BP1, SEL1L, USP33, TENM4, TOB2, HIVEP2, DCLRE1A, PPP3CA, EPB41L4B, SHANK2, BLTP1, DHX9, ENSG00000286001, KDM5A, NPTN, RRP7A, RCCD1, EPHB2, CASK, ABR,
CTNNBL1, GNAI1, TTLL7, FSHR, MTMR10, RPRD2, ZFP90, BCL2L1, FAM124A, SCUBE1, TSPAN14, SDF4, EPB41L1, NUDT5, TACC1, ENSG00000256500, ATP1A1, ADGRB3, ERLIN2, ZBTB6, LBHD1, MECOM, CNOT8, THYN1, TFDP2,
EHHADH, ATP5PB, ANAPC16, RAB6A, H2BC8, H2BC14, CCDC71, PARD3, FAM20C, LMO7, PPP2CB, UBN1, MEGF9, SPRYD4, USP24, NEFM, PCMTD2, GRIN2B, PHB1, ERG, METTL8, SYAP1, DNA2, TBC1D24, SLC6A17,
DUT, EIF1AY, SUMO2, TM9SF4, RUNX3, CLK3, CNDP2, PNMA2, MRPS34, INTS6, CSTF1, EEF2K, EPB41L5, ATP13A4, FOXJ3, MAF, USO1, ZNF678, GET4, MESD, ZMYND11, NT5DC2, PLCG1, HDIP1, TMX2-CTNND1,
TRPC5, SOX12, USP14, PTPRZ1, APH1B, MMUT, EXOC1, TMEM33, SLIT3, CADM2, YIPF4, RAB8A, UNK, MAPK8IP2, MAP3K9, CYRIB, FKBP1A, PHYH, ADAMTS9, FAM91A1, ZNF830, RIC1, MSI2, SENP5, C6orf62,
EGFR, ANXA2, PTPN14, GREB1L, RETREG2, TRIP12, NEO1, CIPC, ENSG00000258653, CKAP2L, DCAF1, ATRN, AP2A1, CTCF, CTSD, MRS2, HNRNPA3, MTHFD1L, WWC1, ENSG00000255663, ZNF776, PDE12, EIF4G3, MDN1, KMT2E,
MATK, SMIM13, TXNRD2, RLIM, CWC22, CTSO, TTC3, PCDHGC3, KCNMB4, FRYL, MTIF2, SYT11, ONECUT1, FOXP1, GMPPA, BCAP29, SEC24C, ATXN7, PCDHGB7, GCC2, MAST4, GPR108, MARCHF7, ESS2, SLC26A2,
CWC25, SLC5A6, ANO4, CACNG8, GFM2, WASF3, OGDH, KCNJ3, SP3, PLEKHA5, ZNF385B, C3orf52, NUAK2, SPHKAP, PMS1, SLC39A10, DNAJC18, TSKU, ZNF407, GRIA2, PCMT1, ZNF827, SEC16A, ANAPC7, ZFAND3,
LGR4, CRTC1, TP53INP1, UBE2G2, KDM6A, ATRX, FUT9, KCTD2, VPS18, MET, PABPC5, GRM7, CUL4A, EPC1, ZNF804A, ENSG00000272772, BTBD8, NUP210L, ALPL, RUSC1, ASPM, DDAH1, RIT1, GLTP, FBXO21,
PSMC5, PHC2, KLF3, CENPT, TFIP11, RNF2, PRKCE, FMN1, ARNT, RRBP1, ZFP91, ENSG00000290315, VDAC3, HSPA1A, SEMA5A, NRARP, NR1D2, KBTBD8, ZNF766, USP9X, SRGAP1, NARS1, MROH1, NFE2L1, ZNF219,
GLG1, ARRDC3, SCHIP1, AFG3L2, ST8SIA2, ABI2, ABLIM3, KANK1, LMNB1, RAI1, ELK4, ASB3, DHX35, SLITRK4, EHBP1, ENSG00000285901, C11orf24, SLAIN2, ENSG00000250644, TRAF3IP2, ADARB1, EIF5, BCL9, NRGN, ST6GALNAC6-1,
CYP20A1, KIFAP3, NYAP2, TUBB4A, PIK3R4, PPP1R3B, USP4, STIM1, ODC1, ANKS1B, NDUFS4, NRF1, RSRC2, ARHGAP1, CADPS, ACSL1, DAPK1, HERC4, PALLD, ZKSCAN8, ZNF70, SEC31A, EIF2A, PDK3, MYO1D,
POLR3H, HCN1, MB21D2, AXIN1, BAP1, MRAS, ZBTB41, KIF1A, SHANK3, COL6A2, FEM1B, IER3IP1, SYNGR1, CSTF2, ATMIN, L3MBTL1, SMPD4, CHD8, KLF10, DDX59, TARDBP, LSM7, SDHA, CENPK, RAB22A,
UBE2V1, CEP15, AASS, MORC2, PURB, SPRED2, TMTC1, PRP4K, PKP4, SYTL5, MAT2B, FDPS, ATP7A, SMARCE1, RAB5C, SH3BP2, SYTL2, PHKA2, NECTIN2, DDX19B, MAP2K4, EIF3M, SOCS3, ZNF880, ARHGAP45,
LENG8, ZNF521, LYN, SURF4, ETV1, MYO1B, USP10, BRPF3, RANBP9, MOSPD1, NID2, SLITRK3, RNPS1, GNAQ, RAPGEF6, SNAP47, ADAM17, DGKH, DUSP19, OXR1, SLC67A2, NCBP1, SLC25A15, BLOC1S5-TXNDC5, CAPZB,
SELENOS, DCAF16, IFFO2, WAC, SUSD1, AGO4, NOP56, BLCAP, MAP3K1, HLCS, JAG1, RNF144A, ARHGEF17, S100A6, VBP1, TAS2R20, NFIL3, CTPS2, SH3D19, PTK2, LOXL2, ITPR1, ANKHD1-EIF4EBP3, PDIA4, PIN1,
IWS1, RIMS3, CHKB, IPO5, BCL9L, HTR2C, ENSG00000255508, RALGPS1, TTI1, EMP1, ZNF385A, JPH1, BRD1, PDLIM4, ZC3H11A, TLNRD1, STXBP1, CHL1, SMPDL3B, KDM4B, MPP1, ENSG00000288710, UBE2O, PLEKHG1, ILKAP,
DENND6B, MAPK6, PALS2, POU3F3, RPS18, TSPOAP1, FAM177A1, TRIM16, CBX1, RPL36, COQ7, COL12A1, FOXN2, ADGRD1, DDX5, RABGEF1, SOX5, UIMC1, RNF216, ASB13, ERC2, FNDC3B, NRCAM, SERPINE2, BCOR,
PITPNB, ALMS1, SLC1A5, NFE2L2, KLHL11, ZSWIM1, RAPGEF2, GLMN, CARMIL1, ORC2, ENSG00000251537, ELAVL1, PHACTR3, EYA3, ARHGAP26, AKAP5, CCN3, FBXW11, MEF2A, EPS8, EIF3E, WWP1, IDH3G, RARS2, UNC13D,
PDCD6, EXT1, PSKH1, TMEM47, DPM2, ENSG00000285827, DLG5, SRGAP3

Targets supported by HITS-CLIP, Luciferase Reporter Assay (1):
- RET (ret proto-oncogene)

Targets supported by HITS-CLIP, Luciferase Reporter Assay, Microarrays, PAR-CLIP, Western Blot, qPCR (1):
LASP1

Targets supported by HITS-CLIP, Luciferase Reporter Assay, PAR-CLIP, Western Blot (1):
- CDK6 (cyclin dependent kinase 6)

Targets supported by HITS-CLIP, Luciferase Reporter Assay, Western Blot (1):
RICTOR

Targets supported by HITS-CLIP, Luciferase Reporter Assay, Western Blot, qPCR (2):
- BMI1 (BMI1 proto-oncogene, polycomb ring finger)
- KIT (KIT proto-oncogene, receptor tyrosine kinase)

Targets supported by HITS-CLIP, Microarrays (3):
HLF, HSPG2, CTSF

Targets supported by HITS-CLIP, PAR-CLIP (526):
CACHD1, ELOVL6, SUGP2, TRAK2, ZMIZ1, USP34, GNAS, OPTN, NEDD9, DOCK4, BARD1, NCOR1, FOXK1, ADAR, IGSF8, PABPC1, KAT6A, ZBED6, BMPR2, FZD6, COA7, ANKRD17, VMP1, VPS25, PRPF40A,
DCAF8, RAB3GAP2, HECA, NSD1, YTHDF3, BAZ1A, ARID4B, TPM4, TRIM33, C5orf15, C1QBP, RBBP9, CDKL5, RFX7, ANKRD18B, CLTC, FAM120A, REEP5, PTPN12, MAP3K2, RPL5, PPP6C, ACTB, U2AF2, LOC128125822,
SESN3, ZFC3H1, CCDC47, WDR47, ACTN4, ECPAS, NEU1, MIER3, MAU2, MAT2A, SPTBN2, TOPBP1, ABL1, THUMPD1, OSBPL8, SUPT16H, FAM217B, ECD, TRRAP, MLXIP, NUFIP2, DYNC1H1, FADS1, PRPF8, RPL35,
SEMA6B, PHF3, WBP1, DICER1, FBXO32, FBXO30, ZNF460, YOD1, GPM6A, SETD5, EEF2, KDM3B, MYOF, COPS3, SPTAN1, XPO5, ZFYVE26, ANKRD50, MARCKS, HNRNPF, TRIR, STT3B, VPS33A, USP32, ITM2C,
CPEB4, ZC3H12C, HSP90AA1, RAB5B, EZR, HDX, EIF2S3, H4C1, ANKRD11, SMARCA4, ACLY, LARP4B, CPSF7, ZNF496, SLC7A5, ATP5F1B, MRPS18A, SBNO1, DMD, ACTL6A, GPBP1L1, CNNM2, ANKIB1, ARID1A, MIDEAS,
FOXP2, PEDS1-UBE2V1, SLC38A1, ERO1A, ZNFX1, FNBP4, PPP1R12A, PTP4A2, MED13, MCM2, NAPA, CTDSPL2, TSPYL5, ZDBF2, FAM168B, MEPCE, JADE1, PPP1CC, DESI2, KAT2A, RPL3, OGT, TMED5, PHC3, EEA1,
WDFY3, PRKAG1, ALDH1A3, STAT3, YTHDF1, KLF6, TRIM9, ITPR3, CDK13, LUC7L3, DCP2, UQCRC1, TRUB1, DPYSL3, SNAI2, SUPT6H, SMARCC1, RHOA, SNTB1, KIAA0232, NOL11, INHBB, SQSTM1, HMGXB3, LETM1,
PDS5A, VAV2, IRS1, PPIB, C5orf24, QARS1, BRD4, NHLRC2, HSP90B1, NELFCD, CBX5, HIVEP1, TOP2A, SCAI, CSNK2A1, RNF4, NAA25, ZFHX4, DDX6, EXOSC6, BIRC6, SF3B2, PUM1, SH3BP4, RPL37A,
UBAP2L, KPNA4, ACTN1, GSK3B, MAGI1, FOXM1, CELF1, MYO18A, CCNI, TXNDC5, TM9SF2, RXRA, DYRK1A, PLA2R1, HIPK1, POGK, HUWE1, ENC1, ADGRL2, HDGF, MANBAL, SMARCAD1, ZNF639, GHITM, CCNYL1,
HNRNPAB, RDH11, GPATCH8, LRP12, UBE2D3, FLNA, PUF60, RCC1, PUM2, HMGA1, MCM7, ZYG11B, ARL6IP1, EIF2B2, TPT1, ASH1L, PHLDA1, HGS, BTBD7, UBAP2, KIAA0408, ZKSCAN1, SET, EXOC5, KMT2D,
HSP90AB1, PAF1, SLC35C1, RPS10-NUDT3, KIF1C, ITGA2, ADO, CCT6A, HTT, NUP153, RO60, SORL1, ANLN, PURA, FAR1, RPN1, CNTNAP2, CAMSAP2, FLNC, PPIG, SYNM, AP2M1, GPRC5B, MSL1, TNRC18,
HSPA8, NRAS, PAIP2, ENO1, PTCH2, GPRC5A, GPR63, ANP32A, ETV5, SLK, CREB1, FLNB, IQSEC1, PPP3CB, FN1, KLHL15, PRKAA2, ACACA, TOP2B, MARK1, PPP2R1A, TUBA1B, TRPS1, NME6, CNIH1,
EPHA2, IMPDH2, MBNL1, FAT1, TCP11L2, TRIB1, SHMT1, RPS7, SRRT, SEC24A, RREB1, TMEM182, TM4SF1, ADAM10, TRIM28, DHX15, USP22, SYNE1, GRK2, UQCR10, STAM2, BICD2, TNKS, PHAF1, RBM25,
RNF10, DDX56, ZEB2, ITGB4, GFPT1, TCF20, SF3B1, ZBTB44, PLXNB2, TAOK1, BCAP31, NFAT5, TBC1D12, SMG1, DENND4B, WAPL, NARS2, SLC25A36, CIT, PDLIM5, MYORG, PIEZO1, NF1, RNF139, QSER1,
KARS1, SMC4, PSMC4, TANC2, ARPP19, MAP3K11, BIRC5, EIF2AK4, PDZD8, ADNP2, GPI, RAB8B, GCN1, ITGB1, PPIL1, TBL2, BAZ2B, RNF145, PLEKHF2, EPAS1, ATXN1, FNIP1, EMG1, FBXL5, CPT1A,
KPNB1, LSR, GIT1, SREK1, ANXA11, JARID2, MAP1B, COTL1, CKAP5, MTCL2, ZNF532, BRD2, NOTCH2, MPRIP, SF3B3, SAP130, RYR2, SPTBN1, PAWR, PDE4D, AKIRIN1, RCHY1, VCAN, PABPC4, KRIT1,
PFKL, MT-ND4, KLF9, NCOR2, BMP2, ZBTB17, ATP2A2, FHIP2A, H2AX, KIRREL3, AGO2, IST1, RIPK2, CYB5R3, SELENON, PIK3CA, CEP97, DCAF12, LAMC1, DNMT1, PTPN13, ABL2, FERMT2, RPL15, NPLOC4,
PJA2, PEG10, MYT1L, MGA, HIPK2, CCT5, SULF2, DDB1, ZC3HAV1, RARA, CHMP2B, PBX3, TSPAN3, ITGA6, MAN2A2, TNFRSF1A, NHSL3, CD44, DAB2IP, SMAD3, PPP1R14B, ATP6V0E1, REST, ASPH, ZNF292,
TBL1XR1, ZFP36L1, GALNT3, NUDT21, KMT2C, PPP4R3A, RNF114, FADS2, TRAPPC10, WNK1, SLC38A2, TSR3, DNAJA4, ASAP1, BTF3L4, COL4A1, SRPRB, COG1, MAP4, EIF4G1, SGPL1, GLCE, SHOC2, SUSD6, YME1L1,
TLN1, CNOT6, RPS27A, SLX4IP, CREBBP, SLC4A7, TSR1, MT-CYB, KBTBD2, UCHL1, HERC1, GOLGA4, PRRC2C, LMO3, SERP1, JUP, SON, BRD3, ZNF462, EDC4, SRSF1, RAB10, PPP6R3, PNN, YY1,
TRERF1, RNF11, FBXO28, PRKDC, NACC1, PPARD, SKP1, SPAG9, SRRM2, ENSG00000284292, TMEM63A, PLXNA1, HACD2, ACVR2B, ELP1, H2BC17, BRWD1, FASN, P4HB, RIPOR1, SIPA1L1, STIP1, POM121, GABARAP, PPP1CB,
CLUH

Targets supported by HITS-CLIP, PAR-CLIP, Western Blot, qPCR (1):
TOB1

Targets supported by HITS-CLIP, PAR-CLIP, qCLASH (8):
- PRRC2A (proline rich coiled-coil 2A)
- EIF4G2 (eukaryotic translation initiation factor 4 gamma 2)
- SEC61A1 (SEC61 translocon subunit alpha 1)
- H4C3 (H4 clustered histone 3)
- HSPA4 (heat shock protein family A (Hsp70) member 4)
- HMGB2 (high mobility group box 2)
- MYC (MYC proto-oncogene, bHLH transcription factor)
- SSR3 (signal sequence receptor subunit 3)

Targets supported by HITS-CLIP, Western Blot (1):
CTSB

Targets supported by HITS-CLIP, qCLASH (12):
- HNRNPM (heterogeneous nuclear ribonucleoprotein M)
- SUCLG1 (succinate-CoA ligase GDP/ADP-forming subunit alpha)
- RTN3 (reticulon 3)
- AKR1B1 (aldo-keto reductase family 1 member B)
- GPR161 (G protein-coupled receptor 161)
- BTG2 (BTG anti-proliferation factor 2)
- SNX27 (sorting nexin 27)
- PHF19 (PHD finger protein 19)
- ASXL1 (ASXL transcriptional regulator 1)
- ZNF207 (zinc finger protein 207)
- ATL3 (atlastin GTPase 3)
- RPS6KC1 (ribosomal protein S6 kinase C1)

Targets supported by Luciferase Reporter Assay (2):
GLI2 TFF1

Targets supported by Luciferase Reporter Assay, Western Blot (1):
- LEF1 (lymphoid enhancer binding factor 1)

Targets supported by Luciferase Reporter Assay, Western Blot, qPCR (1):
- CIP2A (cellular inhibitor of PP2A)

Targets supported by Microarrays (14):
SPARC, CGREF1, KLHDC9, ABI3BP, CRABP1, NEBL, MMP1, FAM20A, NUDT8, CPAMD8, VSTM2L, FABP5, KRT15, ADAMTS13

Targets supported by PAR-CLIP (646):
PCTP, PTDSS1, TOMM5, TFAP4, UTP3, PSMD11, INAVA, ST14, COX10, SF1, SLC31A1, SEPTIN6, DHX30, PCDH10, TEN1, PHGDH, SERINC3, ATG101, EBF4, TBC1D5, CXADR, PYCR1, TEAD3, BSDC1, ATAD2,
SKIL, CHPF, ELP5, SRSF8, PIR, CEBPB, CREBZF, CCT4, SUMO3, DRAP1, TCERG1, VASP, ATG9A, AKAP1, CHMP1A, S100A9, RECQL5, AP4S1, BCL3, AKAP8, RAB18, DEGS1, DDIT3, CBLL1, TMEM38B,
PACC1, TET3, RAD23B, FBXW7, TMEM237, MTCH2, TXNL4B, CCAR2, NR4A2, PSMD8, RAVER1, TTC33, RPS23, ATP5F1C, DAZAP2, SOX13, CCNA2, MAPKAP1, PPM1B, GANAB, EOGT, FIGN, LGALSL, TSC22D1, TACO1,
IRF2BPL, ULK1, CD164, SENP3, DDX3X, SCAF4, RFTN1, H3-3B, ANXA6, FHDC1, TMEM97, MRPL38, COX19, ASNS, CTR9, RRM2B, THEM6, SKIDA1, RC3H2, LRRC8D, SLC25A37, HNRNPA2B1, RRN3, POGLUT3, SLC12A7,
TMEM52B, TRIM42, MCL1, CAMTA2, LRRC8B, LRRC58, ACACB, H4C9, CST3, AEBP2, TMEM69, CAMTA1, CASKIN2, MED22, JMJD1C, ENTREP3, ZBED4, PTPN4, LNX2, ZHX1, MRPL4, ZNF526, RPS8, KRT81, H2AC15,
OLR1, HM13, NDUFS2, ATF3, CXCR4, ZSWIM8, C1R, ZNF668, ZNF546, GAS1, SPINDOC, CAMK2D, ZNF620, VAT1, PARD6B, PPP1CA, LAMP2, SPRTN, PCNX3, PXDN, ZNF287, CEL, GAPVD1, ARID2, UXS1,
MTHFD2, FARSA, EPHA7, MIDN, TMCC1, DRG2, SND1, CASC3, HNRNPH3, RAB1B, LSM14A, RGS3, KDM2A, ITGA3, AMOTL1, TMEM132A, LIF, TMEM62, PPP1R14C, CFL1, HELLS, ATG4C, INTS7, OTULIN, NUP88,
PPP1R18, LINGO1, DEK, APH1A, ZNF93, AP3M1, MELTF, H1-10, KIAA1958, CGN, NUPR1, CHD1, DAW1, KDELR1, EPHA1, TPM1, ZNF800, HSPH1, MRPL57, ZBTB35, TLK1, LSM3, TFRC, MTRNR2L8, ATF7IP,
TADA3, SSB, LRATD2, BCORL1, CAD, LPP, SLC35F6, DISP3, LIMA1, DPF2, RPL38, ANKZF1, TRIM56, MRPL42, CEP57, BCL11A, SIPA1L2, MTPN, WRN, HSPA5, PITPNA, LRP8, MSL2, CLIP4, RNF111,
NIBAN2, NRDC, GDE1, ERO1B, NUP58, SPATA2, MIGA1, ZMAT3, PLAU, EPC2, TRMT1, PPP2R3A, LRR1, HIST1H3B, DCAF10, CLDN4, PHLPP2, MOB1A, SEPTIN9, MICB, GALE, DCTN4, AGPAT3, EWSR1, GASK1B,
SRP14, PXN, RNF141, FOSL1, ZBTB38, RRP12, CTTN, H1-0, DVL1, STMN1, SLC26A6, TMED9, PLCH1, RPL22, ZNF714, NTMT1, PLK1, FBXO42, DENND1B, DUSP1, ZNF138, ZNF740, WDR59, H3C14, AXL,
ZBTB39, HSDL2, ABCF1, CDC42BPB, CES2, RBM24, TFAM, STK35, RBBP5, THOP1, TRAPPC5, ERCC6L, HSDL1, TBCEL, CEP170B, MT-CO2, THRAP3, SEMA4C, ATP13A3, SCLY, GNG12, GSK3A, MAX, ZBTB43, ZC3HAV1L,
ANAPC2, PARP1, NCAPG, TMX2, PTBP3, RNH1, NECAB1, FTH1, NEDD4L, APP, FTL, TP53BP2, HMGCR, CIB1, TCAIM, PLSCR3, ZNF300, DIAPH1, RAB11A, TPD52L2, LAMB3, MRPL17, NFIB, ZNF267, L3MBTL4,
ZNF107, ZFR, MAL2, EIF2AK2, PLPP3, INTS8, PKM, ATP5MC1, CCR5, SLC6A6, PRKCSH, NDUFB8, ANXA7, SERPINB5, G6PC3, HINT3, TMEM9, MT-ND5, CCT2, CTDP1, GDI2, NDST1, BACE2, LOXL1, G3BP1,
EGR4, SLC9A3, TOP1, CENPF, ATXN1L, SNX18, AP3D1, MELK, BCAN, ELL2, PDHB, HNRNPU, CHERP, STC2, NUCKS1, MYD88, CCN2, MYG1, TUBGCP2, CDCP1, PELI2, AAR2, BNC2, RACK1, HPS3,
RBMX, GAA, OXSR1, MEF2D, SLC24A2, DNAJB13, VCP, FJX1, MUC16, OCIAD1, KIF14, MSN, PTAR1, B4GALT3, JMY, KDM5C, CUEDC2, PMPCA, GLB1, EPS15, UQCRQ, TSC22D2, NUMB, LYPLA2, PLXND1,
CYB561, SHISA5, POMK, SLC6A11, LTAP1, JAG2, FAM13B, BAZ1B, DDOST, TRIM71, LONP1, ADPGK, ACSBG1, ASMTL, URB1, RPL23, CDK18, ARF5, VPS4A, MED14, SZRD1, DAPK3, PPT2, SLC45A4, IGFBP7,
RAB14, PDE1C, PABPC3, HCFC1, FRMD6, UBE2M, EDRF1, MRPL51, EIF3K, PPID, CENPN, WWP2, UBE2G1, ITCH, ALG11, USP6NL, BUB1B, EMC8, GNS, LPIN2, VCL, CDKN2AIP, SENP2, DPPA4, CEP85,
SNIP1, CLPP, TCTN2, POLR2F, MAVS, CHEK1, FKBP8, UBL4A, MMP24OS, PFKM, EIF2AK3, PPIE, STOM, ALAS1, IPO9, GSE1, DHCR24, NMD3, FLII, FHIP1A, ADI1, SLC4A2, ARHGDIA, AKT2, ESYT2,
PPT1, SIRT7, CASP4, C12orf76, SMARCAL1, KCTD15, STX11, KRT18, CSNK1A1, MYLIP, PRKACB, PLCB3, EXPH5, ELOVL1, DRAXIN, SMPD3, SUN2, RAD54L2, EIF4A1, YIPF3, KLF5, HEATR6, WASF2, TKT, VAPA,
ZDHHC20, BLOC1S6, SUV39H2, AIMP2, TRAF4, GSR, NUMA1, ALCAM, MRPS10, GNPNAT1, ZNF134, TMEM64, ENSG00000286235, VPS29, TGM2, SAP18, MYBL2, EHD1, DVL3, PGAM5, WASL, DYNLL2, TAF15, SLC32A1, RNF187,
CD55, ZYX, IGF2BP2, PDE4A, DDX23, KIF18B, TGFB2, ZNF121, MT-ATP6, ZNF264, MRPL19, LDHB, PPP3R1, HYAL2, CNOT3, PRKAA1, GPAM, MXI1, TMPRSS11E, HIPK3, DDI2, AKT1, KLHL5, SLC25A32, CHAC1,
TOR1AIP2, FERMT1, FUT8, DAZAP1, TNFAIP3, OGG1, TAF6, JADE3, HNRNPH2, TMEM170A, WWC3, RPL36AL, CD99, FOSL2, SNRNP200, AHRR, CACNA1A, SPRY2, SNPH, ADGRE5, LIN28B, ITGB8, SMAD5, TPD52, MRPS7,
PNKD, SETD7, CSNK1G1, ADAMTS6, MAP3K13, MTMR14, CAV2, SRCAP, UBE2D1, FMR1, PSMB5, KCNJ2, RASA3, RNF149, ETNK1, ANKRD13C, POP1, PAIP1, MGST1, PNPLA6, CNN3, CSDE1, GNPDA1, ZNF518A, KLHL23,
RPS11, GAS2L3, MAPKAPK2, ALG8, ICE1, PPAN-P2RY11, GID4, DBNDD1, TRIM25, SRGN, AK4, ATP6V0D1, REEP3, ADGRL1, NEDD1, ANKLE2, FAM149B1, VEGFA, CTSZ, COPB1, CEP55, ADAM19, CDC25A, CRIM1, TGS1,
JAK1, AUP1, PCNX1, ZNF689, NUDCD1, EIF3D, TPX2, GRB2, TXNRD1, RBM12B, TFAP2A, NRBP1, PITPNM2, TMX1, PREP, SOD2, CFAP276, CINP, TMEM87A, RAB9B, UCP2

Targets supported by PAR-CLIP, qCLASH (1):
RPS6

Targets supported by Western Blot, qPCR (1):
- SOST (sclerostin)

Targets supported by qCLASH (7):
- DCAF6 (DDB1 and CUL4 associated factor 6)
- HMGA2 (high mobility group AT-hook 2)
- HSF1 (heat shock transcription factor 1)
- LPCAT1 (lysophosphatidylcholine acyltransferase 1)
- MRPL3 (mitochondrial ribosomal protein L3)
- TMF1 (TATA element modulatory factor 1)
- VIM (vimentin)

microRNA: hsa-miR-218-5p
